microRNA: cfa-miR-486-3p
Species: Canis lupus familiaris
Database: miRDB v6.0
Method: targets predicted by MirTarget, scored from 50 to 100; a score above 80 is most likely real

Predicted targets, score 80 to 90 (4):
- SLC30A2 (solute carrier family 30 member 2)
- ZNF384 (zinc finger protein 384)
- TMEM167A (transmembrane protein 167A)
- FAXDC2 (fatty acid hydroxylase domain containing 2)

Transcript models since retired from RefSeq, score 80 or more (5):
XM_005629151 XM_005629153 XM_005637228 XM_014108584 XM_849306
